Gene list: GOBP_PROTEIN_IMPORT_INTO_PEROXISOME_MATRIX_TRANSLOCATION
Species: Homo sapiens
Database: MSigDB 2026.2.Hs, GO biological process
Description: protein import into peroxisome matrix, translocation
Exact source: GO:0016561

Members (5):
PEX13, PEX14, PEX5, PEX5L, PEX6
